neuroblastoma
Homo sapiens, Alliance of Genome Resources disease annotations

An autonomic nervous system neoplasm that derives from immature nerve cells.

Identifier: DOID:769
Synonyms: neuroblastomas
Parent terms: is a autonomic nervous system neoplasm; is a Primitive Peripheral Neuroectodermal Tumors; is a Neuroblastic Tumor
Child terms with annotated genes: olfactory neuroblastoma (1)
Evidence codes: IAGP association of genotype and phenotype; IDA direct assay; IEA electronic annotation; IEP expression pattern; IMP mutant phenotype

Associated genes (28):
- PECAM1 (platelet and endothelial cell adhesion molecule 1): implicated, IDA PMID:22174364
- NODAL (nodal growth differentiation factor): marker, IEP PMID:30985990
- MTFP1 (mitochondrial fission process 1): marker, IEP PMID:27765905
- CDKN2A (cyclin dependent kinase inhibitor 2A): implicated, IDA PMID:24714808
- LLGL2 (LLGL scribble cell polarity complex component 2): implicated via orthology, IEA based on l(2)gl (Dme)
- ALK (ALK receptor tyrosine kinase): implicated via orthology, IEA based on Alk (Dme), ltk (Dre) | implicated, IAGP
- LIN28B (lin-28 RNA binding posttranscriptional regulator B): implicated via orthology, IEA based on Lin28b (Mmu)
- PHOX2B (paired like homeobox 2B): implicated, IMP PMID:26840262; IAGP
- CHAF1A (chromatin assembly factor 1 subunit A): marker, IEP PMID:24335960 | implicated, IMP PMID:24335960
- ARID1B (AT-rich interaction domain 1B): implicated, IAGP PMID:23202128
- ARID1A (AT-rich interaction domain 1A): implicated, IAGP PMID:23202128
- NSD1 (nuclear receptor binding SET domain protein 1): implicated, IAGP PMID:20018718
- LLGL1 (LLGL scribble cell polarity complex component 1): implicated via orthology, IEA based on l(2)gl (Dme)
- SCNN1A (sodium channel epithelial 1 subunit alpha): marker, IEP PMID:21314941
- GAS7 (growth arrest specific 7): implicated via orthology, IEA based on gas7a (Dre)
- NKAIN2 (sodium/potassium transporting ATPase interacting 2): marker, IEP PMID:24205241
- NF1 (neurofibromin 1): implicated via orthology, IEA based on nf1a (Dre)
- SNRPE (small nuclear ribonucleoprotein polypeptide E): marker, IEP PMID:17075126
- MYCN (MYCN proto-oncogene, bHLH transcription factor): implicated, IAGP
- CD55 (CD55 molecule (Cromer blood group)): implicated via orthology, IEA based on Cd55 (Rno)
- KIF1B (kinesin family member 1B): implicated, IAGP
- ALOX5AP (arachidonate 5-lipoxygenase activating protein): marker, IEP PMID:18591367
- PRAME (PRAME nuclear receptor transcriptional regulator): marker, IEP PMID:15240516
- NTRK1 (neurotrophic receptor tyrosine kinase 1): marker, IEP PMID:8433391
- IGF1R (insulin like growth factor 1 receptor): implicated, IMP PMID:17121898
- TP53 (tumor protein p53): implicated via orthology, IEA based on tp53 (Dre)
- NME1 (NME/NM23 nucleoside diphosphate kinase 1): implicated, IAGP PMID:8047138
- LTK (leukocyte receptor tyrosine kinase): implicated via orthology, IEA based on Alk (Dme), ltk (Dre)

Shown not to apply (1):
- TP73 (tumor protein p73): not implicated, IAGP PMID:9288759

Further genes annotated to more specific terms (1):
- HIF1A (hypoxia inducible factor 1 subunit alpha)
